Organism: Homo sapiens
Source: Human Phenotype Ontology gene annotations

Genes with this phenotype in their diseases (1):
- THOC2 (THO complex subunit 2): arthrogryposis multiplex congenita-7, X-linked (OMIM:301127, 1/1)

Phenotype: Knee extension contracture
A type of knee joint contracture in which the knee lacks full expected flexion, such that the upper and lower leg cannot be brought together.
Identifier: HP:0034672
Parent terms: is a Knee contracture
